Organism: Homo sapiens
Source: Gene Ontology annotations
Aspect: biological process
Further genes annotated only to more specific terms: 409
Evidence codes: IBA biological aspect of ancestor; IDA direct assay; NAS non-traceable author statement; TAS traceable author statement

Genes annotated directly (5):
- FBLN5 (fibulin 5): involved in, IDA PMID:20599547
- PRKCI (protein kinase C iota): involved in, NAS PMID:8226978
- RIMS1 (regulating synaptic membrane exocytosis 1): involved in, NAS PMID:11438518
- TPD52 (tumor protein D52): involved in, TAS PMID:15576473
- UNC13D (unc-13 homolog D): involved in, IBA

GO term: secretion
The controlled release of a substance by a cell or a tissue.
Identifier: GO:0046903
Parent terms: is a transport
Child terms with annotated genes: histamine secretion (6); peptide secretion (46); body fluid secretion (43); canalicular bile acid transport (2); icosanoid secretion (25); secretion by cell (331); secretion by tissue (19); acid secretion (19); surfactant secretion (2)
